# abnormal conditioned taste aversion behavior

Organism: Mus musculus
Source: Mouse Genome Informatics, Mammalian Phenotype annotations of single-gene genotypes

anomaly in the ability of an animal to learn to avoid food sources that were previously associated with aversive internal stimuli or sickness such as a drug that induces sickness

Genes whose perturbation gives this phenotype (18):
- Arc (activity regulated cytoskeletal-associated protein): Arc<tm1.1Kuhl>/Arc<tm1.1Kuhl> PMID:17088210
- C1ql3 (C1q-like 3): C1ql3<tm1.2Sud>/C1ql3<tm1.2Sud> PMID:27478018
- Cacna1b (calcium channel, voltage-dependent, N type, alpha 1B subunit): Cacna1b<tm1Hssh>/Cacna1b<tm1Hssh> PMID:15525770
- Ccl2 (C-C motif chemokine ligand 2): Ccl2<tm1Rol>/Ccl2<tm1Rol> PMID:16105698
- Ccl3 (C-C motif chemokine ligand 3): Ccl3<tm1Unc>/Ccl3<tm1Unc> PMID:16105698
- Ccr2 (C-C motif chemokine receptor 2): Ccr2<tm1Mae>/Ccr2<tm1Mae> PMID:16105698
- Ccr5 (C-C motif chemokine receptor 5): Ccr5<tm1Kuz>/Ccr5<tm1Kuz> PMID:16105698
- Gabbr1 (gamma-aminobutyric acid type B receptor subunit 1): Gabbr1<tm3Bet>/Gabbr1<tm3Bet> PMID:16928868; Gabbr1<tm4Bet>/Gabbr1<tm4Bet> PMID:16928868
- Grin1 (glutamate receptor, ionotropic, NMDA1 (zeta 1)): Grin1<tm1Jjwd>/Grin1<+> PMID:24244696
- Grm7 (glutamate receptor, metabotropic 7): Grm7<tm1Nak>/Grm7<tm1Nak> PMID:9920659
- Lepr (leptin receptor): Lepr<db>/Lepr<db> PMID:12932425
- Pak3 (p21 (RAC1) activated kinase 3): Pak3<tm1Zpj>/Pak3<tm1Zpj> PMID:16014725
- Ppp1r9b (protein phosphatase 1, regulatory subunit 9B): Ppp1r9b<tm1Jfe>/Ppp1r9b<tm1Jfe> PMID:11584074
- Rin1 (Ras and Rab interactor 1): Rin1<tm1Colc>/Rin1<tm1Colc> PMID:12574403
- Slc17a6 (solute carrier family 17 (sodium-dependent inorganic phosphate cotransporter), member 6): Slc17a6<tm1Lex>/Slc17a6<+> PMID:17108179
- Slc6a1 (solute carrier family 6 (neurotransmitter transporter, GABA), member 1): Slc6a1<tm1Mlit>/Slc6a1<tm1Mlit> PMID:16683252; Slc6a1<tm1Mlit>/Slc6a1<+> PMID:16683252
- Tbr1 (T-box brain transcription factor 1): Tbr1<tm1Jlr>/Tbr1<+> PMID:24441682
- Th (tyrosine hydroxylase): Th<tm1Tna>/Th<+> PMID:10704516

Identifier: MP:0002805
Synonyms: abnormal conditioned taste aversion behaviour; conditioned taste aversion anomalies
Parent terms: is a abnormal avoidance learning behavior
